# SMO

Organism: Homo sapiens
Source: Harmonizome dataset MSigDB Cancer Gene Co-expression Modules
Set type: co-expressed gene
Association: gene-gene associations by co-expression of genes across collections of microarray samples
Measurement: gene expression by microarray or RNA-seq

smoothened, frizzled class receptor. The protein encoded by this gene is a G protein-coupled receptor that interacts with the patched protein, a receptor for hedgehog proteins. The encoded protein tranduces signals to other proteins after activation by a hedgehog protein/patched protein complex. [provided by RefSeq, Jul 2010] (NCBI Entrez Gene Database, 6608)

Genes (60):
ADD2, AP2A1, ARL2, ASH1L, AZI2, C1QTNF6, CCDC3, CIC, CMTM4, CNPPD1, COG5, COPS7A, DCUN1D3, DHRS11, DHX37, DNAJC4, EDNRA, F2, FBXL20, FZR1, GGT7, GIGYF1, INVS, KCTD10, KLHL17,
KPNA6, KRT85, MIER2, MKS1, MMP16, PEX11B, PIP4K2B, POLR2M, POMGNT2, PPIE, PRDM4, RHOD, RMND5B, SEC24A, SEMA4F, SIN3A, SMG5, SMO, SNX33, SPPL2B, ST6GALNAC4, STAT5B, TADA2B, TMEM138, TMEM254,
TRAFD1, TRPV6, TUT1, URGCP, USF3, USP13, VCP, VPS53, WDR6, ZDHHC3

Link: http://www.broadinstitute.org/gsea/msigdb/cards/GCM_SMO
